DNA biosynthetic process
Saccharomyces cerevisiae S288C, Gene Ontology annotations

The biosynthetic process resulting in the formation of DNA.

Identifier: GO:0071897
Synonyms: DNA anabolism; DNA biosynthesis; DNA formation; DNA synthesis
Parent terms: is a DNA metabolic process; is a nucleic acid biosynthetic process
Child terms with annotated genes: DNA synthesis involved in DNA repair (2); DNA amplification (5); RNA-templated DNA biosynthetic process (69); DNA synthesis involved in DNA replication (21)
Aspect: biological process
Evidence codes: IEA electronic annotation

Genes annotated directly: involved in, IEA (53):
CDC9, DNL4, MIP1, POL12, POL31, POL4, POL5, YAR009C, YBL005W-B, YBL100W-B, YBR012W-B, YCL019W, YDR034C-D, YDR098C-B, YDR210C-D, YDR210W-B, YDR261C-D, YDR261W-B, YDR316W-B, YDR365W-B, YER138C, YER160C, YFL002W-A, YGR027W-B, YGR038C-B,
YGR109W-B, YGR161C-D, YGR161W-B, YHL009W-B, YHR214C-B, YIL082W-A, YJL113W, YJR027W, YJR029W, YLR035C-A, YLR157C-B, YLR227W-B, YLR410W-B, YML039W, YML045W, YMR045C, YMR050C, YNL054W-B, YNL284C-B, YOL103W-B, YOR142W-B, YOR192C-B, YOR343W-B, YPL060C-A, YPL257W-B,
YPR137C-B, YPR158C-D, YPR158W-B

Complexes and other annotated entities (3):
- DNA polymerase delta complex: involved in, IEA
- DNA polymerase epsilon complex: involved in, IEA
- CMG-Pol epsilon complex: involved in, IEA

Further genes annotated to more specific terms (44):
- MGS1 (ssDNA-dependent ATPase MGS1)
- RFA3 (Rfa3p)
- HEK2 (Hek2p)
- IRC5 (putative ATPase)
- RAD1 (ssDNA endodeoxyribonuclease RAD1)
- RFA1 (replication factor A subunit protein RFA1)
- POL3 (DNA-directed DNA polymerase delta POL3)
- POL2 (DNA polymerase epsilon catalytic subunit)
- POL30 (proliferating cell nuclear antigen)
- TLC1 (ncRNA)
- EST2 (telomerase reverse transcriptase)
- TEL2 (Tel2p)
- RAD50 (MRX complex DNA-binding subunit)
- REV1 (deoxycytidyl transferase)
- OGG1 (8-oxoguanine glycosylase OGG1)
- RIF2 (Rif2p)
- RAD30 (DNA-directed DNA polymerase eta)
- RAD59 (Rad59p)
- AI1 (intron-encoded reverse transcriptase aI1)
- POL1 (DNA-directed DNA polymerase alpha catalytic subunit POL1)
- REV3 (DNA-directed DNA polymerase)
- RAD18 (E3 ubiquitin-protein ligase RAD18)
- TEN1 (Ten1p)
- LCD1 (Lcd1p)
- RPO21 (DNA-directed RNA polymerase II core subunit RPO21)
- EST1 (Est1p)
- AI2 (intron-encoded reverse transcriptase aI2)
- RAD10 (DNA repair protein RAD10)
- PIF1 (DNA helicase PIF1)
- TOP3 (DNA topoisomerase 3)
- WSS1 (metalloendopeptidase WSS1)
- RAD6 (E2 ubiquitin-conjugating protein RAD6)
- DPB4 (DNA polymerase epsilon noncatalytic subunit)
- RFA2 (Rfa2p)
- DPB3 (DNA polymerase epsilon noncatalytic subunit)
- POL32 (DNA polymerase delta subunit POL32)
- RAD5 (DNA helicase RAD5)
- GAR1 (H/ACA snoRNP pseudouridylase subunit GAR1)
- REV7 (Rev7p)
- RAD52 (recombinase RAD52)
- CDC13 (telomere-binding protein CDC13)
- PSY3 (Psy3p)
- DPB2 (DNA polymerase epsilon noncatalytic subunit)
- EST3 (telomerase subunit EST3)
